Organism: Homo sapiens
Source: miEAA, NPInter mature

microRNAs (1):
hsa-miR-93-3p

microRNA set: ZNF44
